GO term: neuron projection morphogenesis
Species: Bos taurus
Database: Gene Ontology annotations
Description: The process in which the anatomical structures of a neuron projection are generated and organized. A neuron projection is any process extending from a neural cell, such as axons or dendrites.
Identifier: GO:0048812
Parent terms: is a plasma membrane bounded cell projection morphogenesis; part of neuron projection development
Child terms with annotated genes: axonogenesis (152); dendrite morphogenesis (18); dendritic spine morphogenesis (8); neuron projection guidance (99); neuron projection arborization (6); neuron projection extension (27)
Aspect: biological process
Evidence codes: IBA biological aspect of ancestor; IEA electronic annotation; ISS sequence or structural similarity

Genes annotated directly (6):
- ANKRD27 (ankyrin repeat domain 27): involved in, IBA; IEA
- CNTNAP1 (contactin associated protein 1): involved in, IBA; IEA
- DBNL (drebrin like): involved in, ISS; IBA
- NYAP2 (neuronal tyrosine-phosphorylated phosphoinositide-3-kinase adaptor 2): involved in, IEA; IBA
- PACSIN1 (protein kinase C and casein kinase substrate in neurons 1): involved in, ISS; IBA
- SHTN1 (shootin 1): involved in, IBA; IEA

Genes annotated directly: involved in, IEA (19):
- ALS2 (alsin Rho guanine nucleotide exchange factor ALS2)
- ATP9A (ATPase phospholipid transporting 9A)
- BMP7 (bone morphogenetic protein 7)
- DAB2IP (DAB2 interacting protein)
- EDIL3 (EGF like repeats and discoidin domains 3)
- KIF20B (kinesin family member 20B)
- KLK8 (kallikrein related peptidase 8)
- LRRK2 (leucine rich repeat kinase 2)
- MAP1S (microtubule associated protein 1S)
- NYAP1 (neuronal tyrosine phosphorylated phosphoinositide-3-kinase adaptor 1)
- PLXNB1 (plexin B1)
- PRICKLE1 (prickle planar cell polarity protein 1)
- RAC1 (Rac family small GTPase 1)
- SRGAP2 (SLIT-ROBO Rho GTPase activating protein 2)
- TAOK2 (TAO kinase 2)
- TRIO (trio Rho guanine nucleotide exchange factor)
- TUNAR (transmembrane neural differentiation associated intracellular calcium regulator)
- VPS54 (VPS54 subunit of GARP complex)
- WNT5A (Wnt family member 5A)

Genes annotated directly: involved in, ISS (5):
- DNM2 (dynamin 2)
- DTNBP1 (dystrobrevin binding protein 1)
- GJA1 (gap junction protein alpha 1)
- GPM6A (glycoprotein M6A)
- NEFL (neurofilament light chain)

Genes annotated directly: involved in, IBA (4):
- BDNF (brain derived neurotrophic factor)
- NGF (nerve growth factor)
- NTF3 (neurotrophin 3)
- NTF4 (neurotrophin 4)

Further genes annotated to more specific terms (178):
MEF2A, EPHA7, POU4F2, EPHA4, ACTL8, NEFH, NRP2, SMO, SEMA3A, CYFIP1, LAMC3, ARHGEF25, TRIM46, GFRA3, NPTN, PLXNA1, NTNG1, LRP2, RAB3A, EPHB6, SEMA6C, GAP43, ARK2C, NPTX1, SEMA4B,
LHX9, NTRK1, NTN1, PAFAH1B1, CSF1R, ULK1, LAMB3, ZDHHC17, CNTN5, CDKL3, PTPRJ, FLRT1, A0AAF6ZA83, SEMA4A, FOXB1, NEXN, S100B, SEMA3B, TUBA1A, PLPPR4, CDK5, SEMA3E, ACTG1, STXBP1, CCK,
PLXNA4, MAP1B, NFIB, SEMA6A, TMEM106B, ALCAM, DAG1, TMEM108, CHN1, KIFBP, SEMA4D, VANGL2, DOCK10, MAPK8IP2, COBL, ACTB, ZNF365, LLPH, EPHA3, EPHB3, USP33, EFNA5, EDN1, PTPRO, NRP1,
CNTN1, LAMA1, SLIT2, SDC2, NTN5, SLITRK5, SHANK1, SSNA1, ADAM17, BSG, ABITRAM, CDH23, NELL2, MAP2, SEMA6B, CDC42, EFNA3, SLITRK6, RTN4RL1, LAMC1, SEMA5A, SLC39A12, CELSR3, FAT4, SEMA3G,
ACTBL2, EDN2, SLITRK4, RAB8A, UNC5D, FNDC1, FLRT3, DCC, CDK5R1, SCN11A, EPHA10, TSC22D4, SEMA3C, PALLD, BLOC1S6, ROBO2, PLXNA3, DRAXIN, EDNRA, CDK5R2, SLITRK2, ROBO3, SEMA5B, MYOT, CNTN6,
SLITRK1, CTNND2, TENM1, L1CAM, WASL, LOC112445824, TUBB3, EPHA8, CYFIP2, EFNB2, AFG3L2, EFNA1, RIC1, LOC112442392, ROBO1, SLIT1, DSCAM, B4GALT6, MAP1A, ARHGAP35, NCAM1, SEMA6D, MAP6, IGSF9, EFNB3,
SLITRK3, NRN1, SPTBN4, LAMB2, STK11, PTN, LAMB4, CTNNB1, PTPRM, LAMB1, CELSR1, TNN, IMPACT, SMN2, DLG4, PPP1R8, MEGF9, ATL1, TENM3, EPHB1, C5H12orf57, EPHB2, NTN3, CNTN4, SPAST,
NEO1, LLGL1, PTK7
